Organism: Sus scrofa
Source: Gene Ontology annotations
Aspect: biological process
Evidence codes: IEA electronic annotation

Genes annotated directly (2):
- BRS3: involved in, IEA
- NMBR (neuromedin B receptor): involved in, IEA

GO term: bombesin receptor signaling pathway
A G protein-coupled receptor signaling pathway initiated by a bombesin binding to its receptor, and ending with the regulation of a downstream cellular process, e.g. transcription.
Identifier: GO:0031989
Synonyms: bombesin receptor signalling pathway
Parent terms: is a G protein-coupled receptor signaling pathway
